Transcription factor: RFX1 (regulatory factor X1)
Organism: Homo sapiens
Source: UniBind robust binding sites
Method: ChIP-seq peaks with a well-placed motif match, within 1000 bases of a transcription start site; from most of the collection's experiments

Genes with a site, most supported first (2106):
LOC100288175 C1orf159 TTLL10 CCNL2 MRPL20-AS1 ATAD3A MIB2 AL691432.2 CFAP74 AL590822.1 MORN1 RER1 ENSG00000287828 TPRG1L AL513320.1 CEP104 DFFB KCNAB2 NPHP4 PLEKHG5 ZBTB48 ENSG00000228750 MIR34A LINC02606 UBE4B
PGD CENPS CENPS-CORT AL139424.1 AGTRAP CLCN6 MTHFR EFHD2 LOC124903852 DNAJC16 ENSG00000235084 ENSG00000237301 CPLANE2 ENSG00000158747 MICOS10 MICOS10-DT ENSG00000270136 LOC124903871 MUL1 KIF17 TEX46 STPG1 RCAN3 ENSG00000284657 UBXN11
HMGN2 ARID1A AL512408.1 ENSG00000290006 NUDC WDTC1 ENSG00000224311 TMEM222 FAM76A AL020997.5 AL137027.1 LINC01778 PUM1 PEF1 ENSG00000235790 AC114488.3 AL354919.2 IQCC ENSG00000224066 EIF3I TMEM234 AZIN2 OSCP1 MEAF6 DNALI1
ENSG00000237749 GNL2 AL513220.1 MTF1 MYCBP TRIT1 RLF ZMPSTE24 ENSG00000259943 ENSG00000204060 CCDC30 CFAP144 EBNA1BP2 CFAP57 MIR6733 ERI3 TMEM53 ARMH1 DYNLT4 ENSG00000290041 BTBD19 PTCH2 ENSG00000226499 SPATA6 AGBL4
KTI12 AL445685.1 ENSG00000285839 TXNDC12 PARS2 ENSG00000283445 JUN LOC101926907 ENSG00000290013 ENSG00000237352 ITGB3BP EFCAB7 DNAI4 MIER1 ENSG00000289394 NEGR1 AL513166.1 LRRIQ3 FPGT FPGT-TNNI3K SSX2IP DNAI3 AL121989.1 RN7SL653P TMED5
CCDC18 CDC14A EXTL2 SLC30A7 AC104506.1 WDR47 CFAP276 PSMA5 AMPD2 LRIF1 AL360270.3 CIMAP3 ENSG00000271810 PHTF1 SYT6 ATP1A1 TENT5C TENT5C-DT WARS2 WARS2-AS1 MRPS21 GOLPH3L PRUNE1 MINDY1 RIIAD1
JTB JTB-DT RAB13 ENSG00000285641 TPM3 CFAP141 PBXIP1 THBS3-AS1 MIR92B THBS3 MTX1 LMNA GPATCH4 HDGF ENSG00000279430 TAGLN2 IGSF9 KLHDC9 USP21 AL590714.1 CFAP126 ENSG00000288670 AL356441.1 MPC2 DCAF6
LINC00970 KIFAP3 CACYBP LOC105371622 CRYZL2P AL137796.1 TOR3A SOAT1 AXDND1 XPR1 DHX9 ENSG00000287808 SMG7 SMG7-AS1 RGL1 ARPC5 EDEM3 KIF14 TMEM9 AC103925.1 CSRP1 PPP1R12B AL592146.1 DYRK3 DYRK3-AS1
PFKFB2 YOD1 NEK2 NEK2-DT BATF3 GPATCH2 SPATA17 TAF1A TAF1A-AS1 MIA3 SDE2 ENSG00000289341 ENSG00000270598 RAB4A RAB4A-AS1 GALNT2 LINC01132 DRC8 NET1 USP6NL USP6NL-AS1 SEC61A2 MEIG1 RPP38 RPP38-DT
TRDMT1 DNAJC1 ARMC3 ENKUR THNSL1 ENSG00000289412 HNRNPF ZNF487 MARCHF8 ZFAND4 RHOBTB1 LOC107984236 RUFY2 KIFBP NPFFR1 P4HA1 CFAP70 USP54 AC073389.1 ADK TMEM254 ENSG00000230091 TCTN3 ARHGAP19 ARHGAP19-SLIT1
RRP12 AL355490.2 MORN4 GOT1 GOT1-DT ENTPD7 AL133353.1 SFXN3 PDZD7 BTRC POLL DPCD LDB1 GBF1 TRIM8 ENSG00000272933 ARL3 SFXN2 BORCS7 ENSG00000270316 AL358790.1 PDCD11 ATP5MK SFR1 CFAP58
CFAP58-DT SMC3 SHOC2 BBIP1 ABLIM1 HSPA12A ENO4 RAB11FIP2 CASC2 FAM204A LINC00867 CACUL1 C10orf143 STK32C LRRC27 ENSG00000226900 CFAP46 ENSG00000224758 ADGRA1 PTDSS2 LRRC56 LMNTD2-AS1 SLC25A22 PANO1 TSPAN4
CARS1 AC108448.3 FHIP1B CNGA4 ZNF214 NLRP14 TUB STK33 DENND2B RNF141 IRAG1-AS1 SOX6 C11orf58 NUCB2 E2F8 FANCF ANO3 ENSG00000254819 CCDC34 KIF18A METTL15 DNAJC24 DCDC1 IFTAP RAG2
ENSG00000246250 PRDM11 ENSG00000255226 CRY2 PEX16 CHRM4 AC021573.1 CSTPP1 KBTBD4 NDUFS3 KF459542.1 AGBL2 CNOT12 SSRP1 MED19 TMX2 TMX2-CTNND1 SAXO4 DAGLA BSCL2 NAA40 OTUB1 BAD GPR137 ESRRA
SF1 ENSG00000269038 EHD1 ZNHIT2 AP003068.3 ENSG00000278952 SYVN1 ENSG00000279243 AP000769.6 ZNRD2 ENSG00000260233 MUS81 CFL1 RIN1 BRMS1 AP001107.5 BBS1 CCS CCDC87 SPTBN2 AP001885.2 PITPNM1 CDK2AP2 ENSG00000289343 NUMA1
LRRC51 LRTOMT DNAJB13 UCP2 AP003717.4 C2CD3 PPME1 POLD3 MAP6 UVRAG ENSG00000255507 PCF11 ANKRD42 ANKRD42-DT CCDC83 ENSG00000279742 C11orf97 CEP126 DYNC2H1 C11orf65 C11orf52 DIXDC1 PIH1D2 NKAPD1 BCO2
TTC12 TTC12-DT CADM1 BUD13 BUD13-DT SIK3 AP000936.1 CEP164 AP000892.1 JAML MPZL3 DPAGT1 C2CD2L DRC12 USP2 USP2-AS1 TBCEL SPA17 SIAE TMEM218 ENSG00000289631 LINC02873 JAM3 VPS26B NCAPD3
FBXL14 DCP1B AC005342.1 ITFG2 ITFG2-AS1 ENSG00000258325 TEX52 TULP3 DYRK4 VAMP1 ENSG00000255966 U47924.3 LRRC23 PEX5 AC018653.1 STRAP EPS8 SENP1 PFKM ENSG00000257763 DRC2 RPL32P27 ARF3 ENSG00000272822 SLC4A8
SLC4A8-AS1 SPRYD3 MYG1 MYG1-AS1 MAP3K12 CISTR NFE2 COPZ1 SUOX ZC3H10 COQ10A NEMP1 CDK4 GIHCG CAND1 DYRK2 SAXO6 YEATS4 CCT2 MIR3913-1 MIR3913-2 RAB3IP RAB3IP-DT CAPS2 NAP1L1
LRRIQ1 TSPAN19 DUSP6 ENSG00000257512 SNRPF SNRPF-DT CFAP54 SLC25A3 ACTR6 ENSG00000257489 GOLGA2P5 HSP90B1 TTC41P MIR3652 TXNRD1 C12orf75 TCP11L2 RFX4 RIC8B ENSG00000257545 PRDM4 USP30 AC007637.1 MVK MMAB
FAM222A C12orf76 IFT81 TCTN1 CFAP73 DRC10 TPCN1 AC026765.2 ENSG00000290033 RFC5 DYNLL1 NRAV MLEC ZCCHC8 AC127002.2 RSRC2 KNTC1 ENSG00000280138 OGFOD2 ABCB9 ENSG00000256028 RILPL2 TCTN2 ATP6V0A2 DNAH10
ENSG00000280354 ZNF84 ZNF84-DT IFT88 LOC105370103 SAP18 LOC124900339 MIPEPP3 LOC101928764 MICU2 TNFRSF19 MIPEP PCOTH SPATA13 ENSG00000273167 PAN3 ENSG00000261485 UBL3 KATNAL1 HSPH1 AKAP11 ERICH6B CDADC1 ENSG00000288743 NEK5
LOC101929657 SUGT1 SUGT1-DT DIS3 PIBF1 AL353660.1 RAP2A AL442067.3 TM9SF2 ENSG00000280734 ENSG00000203441 ING1 TTC5 AL356019.1 PNP DAD1 PRMT5 PRMT5-DT PSMB5 THTPA IPO4 AL136295.17 TM9SF1 ENSG00000288820 ENSG00000258968
NUBPL ENSG00000257155 RALGAPA1 MIA2 MIA2-AS1 SOCS4 WDHD1 DLGAP5 ARID4A PSMA3-AS1 GPR135 CCDC175 PCNX4 PCNX4-DT TRMT5 SLC38A6 SNAPC1 ENSG00000186369 AL390816.2 PPP2R5E CHURC1-FNTB CHURC1 ATP6V1D EIF2S1 SIPA1L1
ENSG00000133961 DNAL1 PNMA1 COQ6 FAM161B BBOF1 ENTPD5 EIF2B2 ACYP1 ZC2HC1C TMED10 AL691403.2 AF111167.1 ENSG00000289340 ENSG00000259687 TTLL5 ERG28 ANGEL1 LINC01629 LINC02288 CIPC ENSG00000259164 POMT2 GSTZ1 TMED8
SAMD15 CEP128 SPATA7 TTC8 ENSG00000258752 ENSG00000258380 FOXN3 EFCAB11 ENSG00000259053 TTC7B-AS1 UBR7 GON7 SNHG10 SCARNA13 GLRX5 AK7 CYP46A1 WARS1 WDR25 MOK CINP TECPR2 AL132801.1 EIF5 ENSG00000291313
MARK3 BAG5 COA8 ENSG00000256500 CLBA1 TEDC1 TMEM121 KLF13 EMC4 FSIP1 LOC105370941 BMF CHST14 CCDC32 MAPKBP1 MIR4310 TP53BP1 MAP1A CEP152 ENSG00000259700 GALK2 COPS2 ENSG00000259467 DTWD1 FAM227B
DMXL2 ATOSA ENSG00000287500 CCPG1 PIERCE2 DNAAF4 DNAAF4-CCPG1 TEX9 MNS1 LINC03065 VPS13C ENSG00000259251 CSNK1G1 SPG21 AAGAB IQCH CALML4 KIF23 KIF23-AS1 THAP10 LRRC49 CELF6 BBS4 HIGD2B CIMAP1C
TSPAN3 CFAP161 EFL1 SAXO2 WDR73 ABHD2 AC013565.3 RNU7-195P WDR93 PEX11A IDH2 SEMA4B GDPGP1 CIB1 ENSG00000284626 TTLL13 ENSG00000261147 ENSG00000272888 ENSG00000289200 NR2F2 ARRDC4 LINS1 ASB7 FAM234A WDR90
ENSG00000228201 METRN BAIAP3 GFER E4F1 LOC124903629 IFT38 C16orf96 DNAAF8 ANKS3 ABAT ERCC4 COQ7 COQ7-DT GDE1 CCP110 KNOP1 IQCK LYRM1 DCUN1D3 ERI2 VWA3A LOC105371129 COG7 LOC124903667
UBFD1 EARS2 NDUFAB1 RBBP6 LINC01567 TNRC6A KDM8 KATNIP GTF3C1 QPRT SPN TAOK2 LOC112694756 ZNF768 ENSG00000278922 ZNF764 ZNF688 AC002310.2 FBRS RNF40 CFAP119 ORAI3 ENSG00000261487 VPS35 ORC6
PHKB ITFG1 AKTIP RPGRIP1L FTO BBS2 ARL2BP CIAPIN1 COQ9 CCDC102A ADGRG1 DRC7 KATNB1 ENSG00000288753 KIFC3 CFAP20 ENSG00000260927 CFAP263 ENSG00000246898 TPPP3 RNU1-123P ZDHHC1 ENKD1 C16orf86 TSNAXIP1
RANBP10 SMPD3 AC099521.3 CYB5B NQO1 NQO1-DT HYDIN TAT-AS1 DHX38 TXNL4B ZFHX3-AS1 LINC01572 ZNRF1 CFDP1 AC009163.7 TMEM231 AC025287.2 GABARAPL2 WWOX DYNLRB2 ENSG00000259867 C16orf46 ENSG00000245059 HSDL1 DNAAF1
MEAK7 CIBAR2 LINC02139 ENSG00000260498 GALNS TRAPPC2L CHMP1A SPATA33 CDK10 LINC02166 DRC4 LIAT1 LOC105371430 VPS53 YWHAE SLC43A2 OVCA2 AC090617.10 SGSM2 TSR1 ENSG00000289388 RAP1GAP2 ASPA ANKFY1 ZNF594
ZNF594-DT SMIM48 TXNDC17 KIAA0753 LOC122526780 MED31 C17orf100 TEKT1 DLG4 TMEM95 AC026954.3 CD68 DNAH2 ENSG00000288748 ENSG00000288929 CYB5D1 NAA38 RNF227 TMEM107 ENSG00000266824 DNAH9 HS3ST3B1 COPS3 DRC3 TOM1L2
ALKBH5 MIEF2 B9D1 AC124066.1 MAPK7 MAP2K3 TRAF4 AC010761.2 CPD GOSR1 PCGF2 CWC25 MIR4727 WIPF2 EIF1 ODAD4 NKIRAS2 DNAJC7 KCNH4 STAT5B PTGES3L-AARSD1 RUNDC1 PTGES3L RND2 BRCA1
NBR2 NBR1 ENSG00000267002 ENSG00000267340 DUSP3 PYY NAGS HROB EFTUD2 DNAAF19 KIF18B ENSG00000267334 HEXIM2-AS2 MAP3K14 KPNB1 KPNB1-DT LRRC46 MRPL10 UBE2Z TOB1 TOB1-AS1 COX11 STXBP4 SRSF1 ENSG00000266086
MKS1 LPO LOC105371841 PPM1E TRIM37 LOC124904039 DHX40 CYB561 PRR29 TEX2 CEP112 AMZ2 AC005332.1 PRKAR1A ENSG00000227036 ENSG00000266501 ERLN FBF1 FOXJ1 RNF157-AS1 AANAT UBE2O SEPTIN9 LINC01973 ENSG00000267737
TIMP2 CEP295NL AC100788.1 C1QTNF1-AS1 CBX8 CCDC40 TBC1D16 EIF4A3 ENSG00000279259 ENDOV RNF213-AS1 AC120024.1 HGS ARL16 MAFG MILIP FASN CCDC57 NARF NARF-AS2 RAB40B ENSG00000289945 LPIN2 TGIF1 VAPA
MAPRE2 ZNF24 ZNF396 LINC01902 KATNAL2 CFAP53 CXXC1 POLI ENSG00000277324 TIMM21 FBXO15 PARD6G-AS1 TPGS1 ENSG00000266933 BSG ENSG00000267751 POLRMT CIRBP APC2 REEP6 PCSK4 UQCR11 ENSG00000267059 REXO1 AC012615.4
ADAT3 SCAMP4 CSNK1G2 IZUMO4 MOB3A AP3D1 LINGO3 SPPL2B LSM7 SGTA THOP1 FZR1 HMG20B STAP2 UBXN6 AC011498.1 PLIN5 ENSG00000267408 TIPE1 LOC105372253 RPL36 HSD11B1L MICOS13 RFX2 GTF2F1
ENSG00000214347 MIR6790 EVI5L PRR36 PIN1 PIN1-DT PPAN PPAN-P2RY11 RAVER1 AC114271.1 CDC37 MIR1181 PDE4A CDKN2D QTRT1 SWSAP1 PRKCSH ODAD3 ZNF653 ENSG00000267477 ZNF20 ZNF709 ENSG00000269755 GET3 YJU2B
DCAF15 RFX1 AC022098.4 PALM3 ADGRE5 TECR DNAJB1 MIR639 AP1M1 AC020911.3 C19orf44 CALR3 SLC35E1 LOC105372295 MVB12A AC010319.3 SLC27A1 MAST3 PIK3R2 ENSG00000268173 ENSG00000269145 JUND MIR3188 LRRC25 SSBP4
CRTC1 ENSG00000280282 GATAD2A ATP13A1 CEP89 FAAP24 AC008738.1 ENSG00000289378 ZNF599 U2AF1L4 ENSG00000188223 PSENEN ENSG00000267120 PROSER3 APLP1 TBCB POLR2I ENSG00000279504 ZNF875 CATSPERG PAK4 EID2B AC011500.3 DYRK1B SERTAD1
AC010271.2 SERTAD3 COQ8B B9D2 TMEM91 ERF ENSG00000268643 XRCC1 PINLYP FOSB QPCTL SNRPD2 ENSG00000279407 DMWD MYPOP PPP5C ENSG00000269151 STRN4 FKRP AP2S1 LIG1 ZSWIM9 AC011466.1 GRWD1 CYTH2
LOC105372430 PPP1R15A FUZ MED25 PNKP VRK3 ZNF473 NR1H2 JOSD2 ASPDH CTU1 ENSG00000268889 ZNF432 AC011468.5 PPP2R1A MYADM LENG1 PPP1R12C DNAAF3 LOC124904795 SYT5 HSPBP1 KMT5C AC020922.4 NAT14
U2AF2 ZNF444 ZSCAN5A ZSCAN5A-AS1 PEG3 MIMT1 ZIM2 ZNF548 ENSG00000269533 ZNF497 ENSG00000252211 ENSG00000268230 ENSG00000269054 ZNF837 ZNF584 ENSG00000232098 ZNF324B ZNF324 ZNF446 AC012313.7 ENSG00000267858 MZF1 RPL23AP79 ENSG00000289136 ID2
ID2-AS1 YWHAQ ENSG00000243491 TAF1B ODC1 ENSG00000257135 FLJ33534 CIMIP5 SMC6 RDH14 WDR35 WDR35-DT HS1BP3 CENPO PTRHD1 CIMIP2C CIB4 MAPRE3 PPM1G IFT172 BABAM2 RBKS SRSF7 GEMIN6 DHX57
MORN2 ZFP36L2 LINC01126 THADA DYNC2LI1 PREPL CAMKMT TTC7A MCFD2 CALM2 ENSG00000273269 FOXN2 LOC105374593 PPP1R21 ENSG00000272663 CIMIP6 EML6 RPS27A CLHC1 CFAP36 SANBR LOC107985767 ENSG00000289855 FAM161A ENSG00000289247
MDH1 WDPCP PELI1 ALMS1 ENSG00000285068 WDR54 ENSG00000159239 C2orf81 INO80B INO80B-WBP1 WBP1 PCGF1 LOC102724482 DNAH6 LMAN2L ACTR1B LOC124900516 TSGA10 AC079447.1 C2orf15 GCC2 NPHP1 CHCHD5 CFAP221 PTPN4
RALB CLASP1 NIFK-AS1 MAP3K19 PKP4 CCDC148 BBS5 ENSG00000251569 PHOSPHO2 CFAP210 ENSG00000213160 ERICH2 ENSG00000234350 HAT1 DLX2 DLX2-DT CHN1 IFT70B IFT70A DNAJC10 ZSWIM2 DNAH7 FLACC1 TMEM237 AC007279.2
ALS2 ICA1L ABI2 ENSG00000225216 FASTKD2 MDH1B SPAG16 ENSG00000196096 PNKD CATIP RNF25 STK36 TTLL4 ABCB6 STK16 GLB1L STK11IP DAW1 TRIP12 FBXO36 ARMC9 DIS3L2 COPS8 COPS8-DT PER2
IFT54 CROCC2 PPP1R7 PASK C20orf96 NRSN2 NRSN2-AS1 FAM110A SDCBP2 SDCBP2-AS1 NSFL1C ENSG00000226644 ENSG00000286022 AL121899.4 ADISSP SPEF1 PANK2 ENSG00000229539 CRLS1 MCM8-AS1 TMX4 ENSG00000229766 ANKEF1 BTBD3 TASP1
BFSP1 DSTN DZANK1 POLR3F SEC23B NAA20 CFAP61 CRNKL1 LINC01431 HM13 ID1 ENSG00000289875 BCL2L1 TTLL9 TM9SF4 KIF3B ENSG00000287850 EIF2S2 ERGIC3 SPAG4 PHF20 AL035420.1 AL035420.3 SAMHD1 MANBAL
IFT52 Z98752.4 HNF4A R3HDML-AS1 PKIG STK4 STK4-DT SYS1 SYS1-DBNDD2 PIGT DNTTIP1 WFDC3 ZSWIM1 PLTP NCOA5 SNORD12 ENSG00000277967 SPATA2 CEBPB CEBPB-AS1 PTPN1 DPM1 MOCS3 RTF2 RAE1
GNAS AL389889.2 DIDO1 NKAIN4 ARFGAP1 CXADR CFAP298 CFAP298-TCP10L GART SON ITSN1 CRYZL1 SETD4 ENSG00000236677 DYRK1A AP001437.1 AP001437.2 ENSG00000205622 GET1 GET1-SH3BGR LCA5L SH3BGR LINC00112 LINC00479 RSPH1
RSPH1-DT POFUT2 ENSG00000223768 UFD1-AS1 C22orf39 TXNRD2 P2RX6 ENSG00000284130 LRRC74B ENSG00000206145 ENSG00000290799 IGLVV-66 RSPH14 RAB36 MIF CABIN1 KIAA1671 TFIP11 TFIP11-DT SF3A1 CCDC157 PES1 DUSP18 SFI1 AL008719.1
PDXP-DT PDXP ANKRD54 MIR658 POLR2F C22orf23 PICK1 CBY1 FAM227A SUN2 DNAL4 CBX6 ST13 XPNPEP3 L3MBTL2 TOB2 ENSG00000289841 POLR3H SMIM45 NAGA Z99716.2 TTLL1 MCAT NUP50 NUP50-DT
SMC1B RIBC2 PLXNB2 DENND6B IL5RA AC022007.1 TSEN2 ENSG00000228242 ENSG00000290044 HACL1 BTD DPH3 OXNAD1 NEK10 AC099535.2 CNOT10 FBXL2 LOC124909362 GORASP1 TTC21A LOC105377035 ULK4 CCDC13 HIGD1A ENSG00000280571
CLEC3B LZTFL1 AC099782.2 KIF9 KLHL18 DHX30 PLXNB1 TREX1 IP6K2 ENSG00000285416 DALRD3 QARS1 DAG1 GMPPB IP6K1 TUSC2 ZMYND10 TEX264 LOC124906237 ABHD14A-ACY1 ABHD14A GLT8D1 SPCS1 NEK4 DNAH12
CFAP20DC ENSG00000243295 TMF1 LINC00877 SHQ1 ARL13B PROS1 ARL6 CBLB ENSG00000288848 IFT57 CFAP44 SPICE1 ENSG00000285943 ZDHHC23 AC128687.2 QTRT2 CCDC191 IGSF11 GOLGB1 ENSG00000288868 HSPBAP1 RUVBL1 RPN1 ENSG00000206417
EFCAB12 MBD4 IFT122 PIK3R4 ASTE1 NEK11 UBA5 ACAD11 NME9 COPB2 COPB2-DT DIPK2A PFN2 ERICH6 ERICH6-AS1 AADACP1 PLCH1 AC104472.1 MLF1 MLF1-DT IFT80 SMC4 ZBBX LRRC34 LRRIQ4
CCDC39-AS1 CCDC39 SNHG33 SENP2 ACAP2 DYNLT2B TM4SF19-AS1 ENSG00000272741 PIGX CEP19 DLG1 DRC9 RPL35A LMLN UVSSA NICOL1 MXD4 ZFYVE28 CFAP99 LRPAP1 STX18 STX18-AS1 WFS1 KIAA0232 TADA2B
CFAP184 ACOX3 SLC2A9-AS1 RAB28 LCORL PACRGL TBC1D19 COMMD8 LOC107986277 CHIC2 ENSG00000287534 CEP135 EXOC1-AS1 ENSG00000283156 ENSG00000290817 MTHFD2L AC093677.2 FAM47E FAM47E-STBD1 CFAP299 LIN54 MAPK10 PTPN13 SMARCAD1 SMARCAD1-DT
MTTP TRMT10A RPL34 RPL34-DT BBS7 BBS7-DT BBS12 ENSG00000224786 LINC01091 INTU ELMOD2 TBC1D9-AS1 OTUD4 FBXW7 MIR4453HG MIR4453 ARFIP1 TIGD4 PPID MSMO1 SPATA4 SNX25 CFAP97 SORBS2 ENSG00000248925
PDCD6 PDCD6-AHRR AC122719.3 SLC12A7 CLPTM1L ENSG00000286388 CFAP90 DNAH5 SUB1 RAI14 TTC23L TTC23L-AS1 SPEF2 C6 NIM1K HMGCS1 CCNO CCNO-DT ERCC8 NDUFAF2 IPO11 LRRC70 SREK1 AC025442.1 SLC30A5
CCNB1 AC010273.2 CENPH ENSG00000280187 CDK7 BDP1 TNPO1 ENSG00000249085 HMGCR AC008897.2 PDE8B FAM151B FAM151B-DT SSBP2 ARRDC3-AS1 NR2F1 ENSG00000287180 SLF1 KIAA0825 AC025766.1 CAST TMEM232 SLC25A46 TRIM36 SRFBP1
SNX24 LINC02863 RAD50 KIF3A C5orf15 CDKL3 LINC01843 NME5 SPATA24 CYSTM1 DIAPH1 FGF1 ABLIM3 CAMK2A G3BP1 ATOX1 LOC100652758 CNOT8 THG1L RNF145 AC134043.2 RN7SL684P PRR7 ENSG00000246334 DDX41
RUFY1 CANX MRNIP MRNIP-DT TRIM41 WRNIP1 MAK LOC101928253 LNC-LBCS E2F3 ENSG00000289981 KIAA0319 ZNF184 AL021918.5 ZNF165 AL121944.1 ENSG00000224157 PPP1R11 TRIM39 HCG18 PRR3 GNL1 ATAT1 DHX16 LY6G5C
CLIC1 MSH5 MSH5-SAPCD1 HSPA1B ENSG00000289829 SKIC2 NELFE WHR1 DXO FKBPL PRRT1 PPT2 PPT2-EGFL8 LOC100507547 ENSG00000285085 RNF5 AGPAT1 BRD2 AL645941.3 TAPBP CUTA SYNGAP1 ZBTB9 ENSG00000274259 ANKS1A
ZNF76 BTBD9 KIF6 TFEB CNPY3 ENSG00000287825 POLR1C LRRC73 YIPF3 DRC5 CYP39A1 SLC25A27 EFHC1 LMBRD1 IRAK1BP1 LCA5 AL391840.3 DOP1A CEP162 ENSG00000213204 CFAP206 LYRM2 ARMC2 SMPD2 PPIL6
FIG4 AK9 RPF2 SLC60A2 SLC60A2-DT TUBE1 FAM229B DSE TSPYL4 TSPYL1 RSPH4A TBC1D32 TBPL1 LOC128092253 AHI1 AHI1-DT BCLAF1 AL135902.2 CCDC28A CCDC28A-AS1 CITED2 VTA1 NMBR LTV1 SF3B5
ADGB ADGB-DT PPIL4 LRP11 RAET1E-AS1 CCDC170 SYNE1-AS1 DYNLT1 RSPH3 TAGAP-AS1 PACRG PRKN MPC1 ENSG00000261420 CEP43 Z94721.1 ENSG00000272980 Z94721.3 FAM120B DNAAF5 PRKAR1B CHLSN IQCE RADIL ARL4A
SNX13 ENSG00000279048 TOMM7 ENSG00000286703 SNX10-AS1 BBS9 ENSG00000228015 DPY19L1 ENSG00000287249 MATCAP2 ENSG00000188185 POLD2 NACAD IGFBP1 C7orf57 COBL ZNF713 ENSG00000249773 TPST1 ELN-AS1 RFC2 GTF2I RHBDD2 AC003988.1 CFAP69
ENSG00000289836 PDAP1 BUD31 MCM7 AP4M1 TAF6 CNPY4 MUC12-AS1 SERPINE1 AP1S1 PLOD3 ZNHIT1 IFT22 FBXL13 ARMC10 EFCAB10 CDHR3 PRKAR2B IQUB NDUFA5 SMKR1 KLHDC10 TMEM209 SSMEM1 CEP41
CHCHD3 RNU6-92P LRGUK AGBL3 IFT56 UBN2 TMEM139 OR2F1 ZNF398 ZNF862 REPIN1 ZNF775-AS1 ABCB8 CHPF2 LOC389602 DYNC2I1 TDRP AGPAT5 ENSG00000249898 FAM167A PCM1 DMTN CCAR2 FBXO16 SARAF
AC044849.1 GTF2E2 AC137579.2 PLPP5 LETM2 ENSG00000271938 ENSG00000289603 AP3M2 AC103724.3 LINC01602 UBXN2B SDCBP PPP1R42 CSPP1 COPS5 E2F5 ENSG00000260493 OTUD6B OTUD6B-AS1 TRIQK CIBAR1 CIBAR1-DT TMEM67 INTS8 CFAP418
CFAP418-AS1 RPL30 ENSG00000288752 SPAG1 Y_RNA YWHAZ ZNF706 NUDCD1 ENY2 SYBU ENSG00000253819 RNF139 RNF139-DT DNAAF11 AC083843.2 ENSG00000289405 LINC02055 CHRAC1 RHPN1 RHPN1-AS1 MAFA ZC3H3 RN7SKP175 AC067930.8 SACK1H
IQANK1 MIR4664 PLEC CYC1 TMEM276-ZFTRAF1 TMEM276 PPP1R16A RFX3 ENSG00000232104 ENSG00000288963 SPATA6L RCL1 SAXO1 RRAGA CDKN2A CDKN2B-AS1 AL449423.1 IFT74 IFT74-AS1 DNAJA1 APTX DCAF12 NUDT2 KIF24 DNAI1
FAM219A DCTN3 VCP STOML2 TESK1 ENSG00000288586 SPAG8 TMEM8B FAM221B ENSG00000285645 KLF9 RFK VPS13A VPS13A-AS1 FRMD3-AS1 KIF27 NAA35 AL161447.2 PTPDC1 ENSG00000286850 AL133477.3 TRMO AL499604.1 NR4A3 RNF20
PGAP4 FSD1L ELP1 ABITRAM EPB41L4B DNAJC25 DNAJC25-GNG10 LRRC37A5P WDR31 RGS3 WHRN C5 CNTRL TTLL11 NDUFA8 MORN5 PSMB7 WDR38 ENSG00000229582 CFAP157 TTC16 PTRH1 TOR2A CDK9 MIR3960
MIR2861 AL360268.1 GOLGA2 SWI5 TRUB2 COQ4 ODF2 DYNC2I2 ZER1 ENSG00000204055 GPR107 ENSG00000289226 TTF1 CFAP77 GTF3C4 DDX31 AK8 SPACA9 CACFD1 BRD3OS MRPS2 PIERCE1 TMEM250 SEC16A C9orf163
MAN1B1 MAN1B1-DT TUBB4B GEMIN8 PIGA ACE2 ACE2-DT CDKL5 CXorf58 APOO PCYT1B MID1IP1 AF241728.2 DDX3X CHST7 RP2 TBC1D25 WDR13 PCSK1N SLC35A2 OTUD5 RNU6-722P ENSG00000288908 SMC1A RIBC1
VCF2 LINC01278 ZC3H12B ZC4H2 IGBP1 RTL5 JPX ENSG00000274430 ENSG00000276784 UPRT BRWD3 LOC124905202 CSTF2 GLA HNRNPH2 ENSG00000223546 LL0XNC01-250H12.3 MORF4L2 ENSG00000231154 RADX DNAAF6 NUP62CL NKAP ENSG00000282933 ENSG00000101883
NKAPP1 SLC25A14 NSDHL CETN2 ABCD1 BCAP31
